Gene set: PMC6679375 F3
Species: Homo sapiens
Database: Enrichr library PFOCR Pathways 2023
Study: PMC6679375
Set type: genes read from a pathway figure of a published paper
Resource: https://pfocr.wikipathways.org/

Genes (76):
APC, APC2, AXIN1, AXIN2, BAMBI, CCND1, CCND2, CCND3, CER1, CHD8, CREBBP, CSNK1E, CSNK2A2, CSNK2B, CTBP1, CTBP2, CTNNB1, CTNNBIP1, CXXC4, DKK1, DKK2, DKK4, DVL1, DVL2, DVL3,
EP300, FOSL1, FRAT2, FZD1, FZD10, FZD2, FZD3, FZD4, FZD5, FZD6, FZD7, FZD8, FZD9, GSK3B, LEF1, LRP5, LRP6, MMP7, MYC, NKD1, NKD2, NLK, PORCN, PPARD, PRKACA,
PRKACB, PRKACG, PRKX, PSEN1, PSEN2, RUVBL1, RUVBL2, SENP2, SFRP2, SFRP4, SFRP5, SMAD3, SMAD4, SOST, SOX17, SRC, TCF7, TCF7L1, WIF1, WNT1, WNT10B, WNT3A, WNT4, WNT5A, WNT5B,
WNT9A
